# Stem Cell Intestine Human

Organism: Homo sapiens
Source: Enrichr library CellMarker 2024
Set type: marker genes of a cell type
Resource: http://bio-bigdata.hrbmu.edu.cn/CellMarker/

Genes (9):
ASCL2, AXIN2, CD24, CD44, KLF5, LGR5, OLFM4, PROM1, SMOC2
